Organism: Mus musculus
Source: miEAA, miRWalk GO mature

microRNAs (2):
- mmu-miR-190a-5p
- mmu-miR-7b-5p

microRNA set: GO0050908 detection of light stimulus involved in visual perception
